GO term: methylenetetrahydrofolate dehydrogenase (NADP+) activity
Species: Xenopus laevis
Database: Gene Ontology annotations
Description: Catalysis of the reaction: (6R)-5,10-methylene-5,6,7,8-tetrahydrofolate + NADP+ = (6R)-5,10-methenyltetrahydrofolate + NADPH.
Identifier: GO:0004488
Parent terms: is a oxidoreductase activity, acting on the CH-NH group of donors, NAD or NADP as acceptor
Aspect: molecular function
Evidence codes: IEA electronic annotation

Genes annotated directly: enables, IEA (4):
- mthfd1.L (methylenetetrahydrofolate dehydrogenase (NADP+ dependent) 1, methenyltetrahydrofolate cyclohydrolase, formyltetrahydrofolate synthetase L homeolog)
- mthfd1l.L (methylenetetrahydrofolate dehydrogenase (NADP+ dependent) 1 like L homeolog)
- mthfd2.L (methylenetetrahydrofolate dehydrogenase (NADP+ dependent) 2, methenyltetrahydrofolate cyclohydrolase L homeolog)
- mthfd2l.S (methylenetetrahydrofolate dehydrogenase (NADP+ dependent) 2 like S homeolog)
